# Single cell expression cluster 54: Intestinal epithelial cells - Intestinal epi homeostasis & respiration

Organism: Homo sapiens
Source: Human Protein Atlas

Genes (107):
ADAMTSL1, ADH1C, AIFM3, ANO9, AP1M2, ARSD, ARSL, B3GNT7, CA7, CASP6, CDK10, CDX1, CDX2, CENPV, CES3, CHST5, CPA6, CPT1A, CXXC1, DCTPP1, DNAJC22, DPM3, ECSIT, ENSG00000111780, ENSG00000262660,
EPHB2, EXD3, FAAP100, FOXD2, GAL3ST2, GATD3, GOLIM4, HES1, HMGCS2, HNF4A, HOXB13, HOXD1, HOXD13, IDUA, INO80E, ISX, KLF3, KRTCAP3, LEFTY1, LHPP, LRATD1, LRFN4, MAPKAPK5, MLEC, MPND,
MRM1, MT-ATP6, MT-CO2, MT-CO3, MT-CYB, MT-ND1, MT-ND3, MT-ND4, MT-ND5, MT-ND6, MT1E, MYO1D, NANS, NOX1, NOXO1, NXPE1, NXPE4, PAK4, PDSS1, PGAP3, PIGR, PLGRKT, POF1B, PPP1R1B, PRAC1,
PRAC2, PREP, PWP2, QARS1, QTRT1, R3HDML, RGMB, RGP1, RNF186, SAMD13, SATB2, SEMA4G, SIAE, SLC9A2, SNORC, SPATA2, SPPL2B, TCEA3, TMEM106C, TMEM129, TMEM141, TMEM183A, TNFRSF11A, TOR4A, TUBGCP6,
TWF1, VDR, VIPR1, VPS51, ZNF219, ZNF444, ZNF768
